Gene list: skeletal muscle organ development
Species: Homo sapiens
Database: Harmonizome dataset GO Biological Process Annotations 2025
Description: The progression of a skeletal muscle organ over time from its initial formation to its mature state. A skeletal muscle organ includes the skeletal muscle tissue and its associated connective tissue. (Gene Ontology, GO_0060538)
Link: http://amigo.geneontology.org/amigo/term/GO:0060538
Set type: biological process
Association: gene-biological process associations from curated gene annotations
Measurement: association by literature curation

Genes (36):
- VRK3 (VRK serine/threonine kinase 3)
- POPDC1 (popeye domain cAMP effector 1)
- ZBTB18 (zinc finger and BTB domain containing 18)
- MYOD1 (myogenic differentiation 1)
- MYOZ1 (myozenin 1)
- MYOG (myogenin)
- POPDC3 (popeye domain cAMP effector 3)
- LARGE1 (LARGE xylosyl- and glucuronyltransferase 1)
- SKIL (SKI like proto-oncogene)
- MYL6B (myosin light chain 6B)
- POPDC2 (popeye domain cAMP effector 2)
- LOC107985101 (uncharacterized LOC107985101)
- CAV1 (caveolin 1)
- MYL6 (myosin light chain 6)
- BASP1 (brain abundant membrane attached signal protein 1)
- DMD (dystrophin)
- STRA6 (signaling receptor and transporter of retinol STRA6)
- SIX4 (SIX homeobox 4)
- MYOZ2 (myozenin 2)
- MEF2C (myocyte enhancer factor 2C)
- MYF5 (myogenic factor 5)
- IGSF8 (immunoglobulin superfamily member 8)
- SLC25A37 (solute carrier family 25 member 37)
- TCF21 (transcription factor 21)
- SVIL (supervillin)
- MYH14 (myosin heavy chain 14)
- DES (desmin)
- CFLAR (CASP8 and FADD like apoptosis regulator)
- DISP1 (dispatched RND transporter family member 1)
- MYF6 (myogenic factor 6)
- CSRP3 (cysteine and glycine rich protein 3)
- WT1 (WT1 transcription factor)
- MYL11 (myosin light chain 11)
- FOXL2 (forkhead box L2)
- FXR1 (FMR1 autosomal homolog 1)
- SIX1 (SIX homeobox 1)
